Organism: Homo sapiens
Source: DoRothEA, low-confidence levels D and E
Confidence scale: A (highest, curated) to E (lowest, predicted from motifs or co-expression)

Confidence E, positive mode of regulation (625):
AARS2 AASDH AASDHPPT ABCA2 ABCA7 ABCC10 ABCC5 ABCD1 ABHD5 ACAD10 ACADVL ACIN1 ACOX1 ACSF2 ACSF3 ACTA1 ACTB ACY1 ADAM11 ADAMTS9 ADAP1 ADGRG1 ADHFE1 AGAP2 AHCY
AKTIP ANAPC4 ANAPC5 ANAPC7 ANKFY1 ANKRD9 AOC3 AP3S1 ARHGAP27 ARHGEF1 ARHGEF10 ARHGEF19 ARHGEF25 ARHGEF4 ARID3A ASPHD1 ATF6B ATG12 ATG4D ATM ATP2B2 BAP1 BARX1 BBS10 BCAP31
BCS1L BEAN1 BET1 BHLHA9 BICD2 BIVM BLK BOC BOLA2B BRSK2 BTRC C1orf159 C2CD3 CAAP1 CACNA1H CACNG6 CAD CARD16 CASKIN2 CASP1 CCDC125 CCDC178 CCDC40 CCDC42 CCDC92
CCL25 CD177 CD200 CD209 CD40 CDK16 CDK20 CDK8 CELF3 CEP135 CEP162 CEP192 CEP41 CEP43 CETN3 CFLAR CHD3 CHTOP CILP CINP CKB CKM CLCN5 CLDN34 CMTR2
COBL COL6A1 COPS5 COQ10A CPAMD8 CPAP CPD CPLX1 CRACR2B CRIP1 CRIP2 CSNK1D CSNK1G1 CXCL13 CYB561D2 CYBC1 CYP26B1 CYP2S1 D2HGDH DAAM2 DCAF15 DCAF17 DCAKD DDIT4 DDX55
DENND1C DHODH DHRS7B DIS3L2 DLL1 DNAJC16 DNASE1 DNMT3B DPEP1 DRC11 DROSHA DTX1 DVL1 EBPL EIF4EBP3 ELMOD2 ELP1 EMID1 ENG ENO2 EPG5 EPHX1 ERF ERI2 ERICH6
EYA3 FAAH FAM131A FAM133B FAM221B FAM9B FAN1 FAR1 FASTKD1 FBXL14 FBXL19 FBXO24 FCHSD2 FCN2 FGFR1 FGFR2 FIGNL1 FKBP8 FLYWCH2 FOXJ3 FOXP3 FPGT FRAS1 FSAF1 FXYD2
GABPB2 GALE GALT GDAP2 GEMIN6 GGN GOPC GPR153 GRIN2D GRM4 GSE1 GSTT2B GUCA1B GULP1 HAAO HARS2 HAUS7 HCN3 HDGF HDIP1 HEATR6 HEMK2 HERC4 HES6 HGFAC
HMGB2 HOOK1 HOOK3 HOXD10 HS3ST2 HS3ST6 HSPB1 IGLON5 ING3 INO80D INS INS-IGF2 INTS15 INTS8 IQSEC2 IRF2BP2 ISYNA1 JAG2 JRK JRKL KCNG4 KCNJ5 KIAA0930 KIF21B KLC4
KLHL12 KLHL5 KLHL9 KRABD3 KRABD4 KRT86 KY LARS1 LCAT LCOR LDAH LDLRAD4 LHX4 LIG4 LIMK1 LIMS2 LRCH1 LRP4 LRRC10B LRRC32 LRRC72 LY6G5B LYRM7 MANEAL MAP2K2
MAP3K11 MAP7D1 MAPK10 MARF1 MATN1 MDGA1 MED20 MED26 MEGF8 METAP1D METTL4 METTL6 MGA MIA2 MICALL2 MIOX MISP3 MITD1 MMP23B MPHOSPH9 MPO MRPL50 MRPS31 MSL1 MSRA
MTERF1 MTHFD1L MTHFSD MX2 MYH14 MYLK2 NACAD NADK2 NANOS2 NBEAL2 NCBP1 NCBP3 NDC80 NDE1 NDRG4 NDST1 NET1 NEUROG2 NFATC1 NFATC2IP NFIC NGF NME6 NMNAT1 NOL8
NOTCH1 NOTCH3 NPAS2 NPM3 NRG1 NUP42 NVL NXPH4 OGG1 OMA1 ORC4 OSGEPL1 PACSIN3 PCGF3 PCNX4 PCSK7 PDE6H PDGFA PDGFRB PDPR PELI2 PEX16 PFKP PGAM2 PGBD5
PGGHG PHF14 PHF6 PHKA2 PKD2L1 PLA2G4F PLEKHB1 PLEKHG1 PLEKHH2 PLPP2 PLXNB2 PLXND1 PMM2 PMS1 PODNL1 PPARA PPFIA2 PPID PPP4C PRF1 PRKD2 PRR14L PRR5 PRRC2B PSD
PSMD4 PSMG2 PTCD2 PTCD3 PTGR3 PUS7L PWWP2A RAB2A RAB31 RABL2B RAD52 RADIL RAE1 RASL10B RBCK1 RBM12B RBM45 RCBTB2 RCOR2 RDH14 RELN REST RFLNA RIIAD1 RIPK2
RNF170 RNF208 RNF212 RNF214 RNF215 RNF44 RNPEPL1 ROBO1 RPAP2 RPGRIP1L RPS2 RPS6KA4 RSPO4 RTN2 RTN4RL1 RUVBL1 RWDD3 RWDD4 SAP130 SAP30L SBNO2 SCGB2B2 SCNN1A SCT SCUBE2
SCYL1 SDK1 SELENOO SEMA4F SENP8 SERPINH1 SFI1 SGK2 SGSH SH2D3C SH3YL1 SHB SIAH1 SIKE1 SIN3B SIRT5 SLAIN2 SLC1A5 SLC1A6 SLC22A16 SLC23A1 SLC35D1 SLC35G6 SLC39A4 SLC51A
SLC6A8 SLF2 SMARCAD1 SMARCD2 SMC1B SMG5 SMYD4 SNAPC3 SNRNP48 SNRNP70 SNX25 SNX29 SNX31 SOWAHC SOX10 SOX2 SOX3 SPHK1 SPIRE1 SPPL2B SPRN SPTSSA SRSF6 ST6GALNAC6 ST8SIA3
STK32C STX1A SUN1 SUPT20H SUPT7L SYCE1 TAF1A TAS2R5 TBC1D16 TBC1D26 TBC1D28 TBX21 TCAP TCEANC2 TCF7 TCHP TCP11 TEX22 TFCP2 TFR2 TH THAP2 THAP9 THNSL1 THRA
TIA1 TIMM50 TLE3 TLR5 TLX2 TMC4 TMEM170A TMEM182 TMEM186 TMEM204 TMEM218 TMEM253 TMEM260 TMEM68 TMEM79 TMEM8B TNK2 TNNI1 TNNI2 TOX2 TP53I11 TRA2A TRABD TRABD2B TRIB2
TRIM27 TRIM52 TRIM7 TRMT10B TRMT13 TSEN2 TSEN54 TTC14 TTC5 TTI1 TTYH1 TUBGCP4 TXNDC5 UBA6 UBE2Q1 UBE4B UBN2 UNC13D UTP14C UXS1 VANGL2 VGLL2 VMO1 VPS26B VPS50
WDR73 WDR82 WNT4 WNT6 XPNPEP3 XPO1 XYLT1 YIPF2 YPEL4 ZBTB12 ZBTB22 ZBTB47 ZBTB48 ZC3H8 ZCCHC9 ZDHHC11 ZDHHC21 ZFP14 ZFP62 ZFP82 ZFYVE27 ZG16B ZGLP1 ZKSCAN7 ZMAT4
ZMYM1 ZMYND11 ZNF132 ZNF133 ZNF135 ZNF16 ZNF211 ZNF219 ZNF225 ZNF234 ZNF248 ZNF260 ZNF264 ZNF28 ZNF283 ZNF285 ZNF30 ZNF311 ZNF341 ZNF347 ZNF397 ZNF41 ZNF431 ZNF44 ZNF469
ZNF480 ZNF485 ZNF518A ZNF525 ZNF527 ZNF528 ZNF544 ZNF549 ZNF550 ZNF557 ZNF559 ZNF562 ZNF585B ZNF594 ZNF605 ZNF607 ZNF616 ZNF618 ZNF619 ZNF623 ZNF664 ZNF667 ZNF674 ZNF681 ZNF691
ZNF70 ZNF701 ZNF737 ZNF74 ZNF761 ZNF780A ZNF780B ZNF785 ZNF786 ZNF788P ZNF793 ZNF805 ZNF808 ZNF81 ZNF816 ZNF84 ZNF862 ZNF879 ZNF891 ZNF91 ZSCAN26 ZSCAN30 ZSCAN9 ZSWIM8 ZZZ3

Transcription factor: ZNF320 (zinc finger protein 320)
